Organism: Homo sapiens
Source: GTRD 20.06 (part 4 of 4)
Method: at least one ChIP-seq meta-cluster of the factor in the promoter, -1000 to +100 bp from the transcription start site

Bound genes, continued:
LPIN1, PDCD11, ENSG00000260274, AC116036.2, CACNB1, HIVEP1, GAS2L1, NPHP3-AS1, MICA, RRBP1, ADHFE1, SCRT1, AP2A2, AL353771.1, TIMM21, AAMP, AGBL2, RASL11A, ENSG00000223797, TFRC, ATXN3, GLRA1, AC010654.1, AP5S1, MASP1,
PPHLN1, ISL2, STRAP, NSMCE1, VARS1, CCT8, CASD1, HNRNPL, GUSBP5, MIR4492, NADK, CASP7, MRPS28, DCUN1D2, USP11, CYBC1, DPP3, POLR3A, SMIM13, SPC25, AREL1, TMEM72-AS1, CDKL1, LOC124902629, TRPC1,
H2AZ1, IDH3B, BLM, SOX5, RALY, GPATCH2, FAM86B2, BCL2L11, SNX15, C17orf58, ACTR3, TTC28, MYCBP2-AS1, GFI1, MTR, SEC24B, ZHX2, LINC01278, YAP1-DT, PAN3, LINC01960, EIF3M, ENSG00000279259, ZNF749, LRRC28,
ENSG00000228393, AC097532.2, RGS10, TXNRD3, KCTD5, LINC02569, ENSG00000227036, EP300, HYPK, RFX2, CDCA5, RAB4A-AS1, RUSF1, SLC20A1, TMEM68, RCC2, GGCX, GEMIN6, CCDC125, AC007029.1, COPS7A, ATAD5, ENSG00000274430, FDXR, SNHG31,
COPS5, SNX27, ZNF430, NDUFA12, AC087239.1, SPOP, DDX5, RRP9, NUDT1, CDC42BPA, IMMP2L, UBE2O, RPL9, KIAA0232, ZC3H18, MAF1, VIPAS39, NIP7, ENSG00000272888, GUSBP1, BAG3, DBF4B, RPPH1, CYB5A, SCARB2,
ZFP1, WNK1, AGAP1, COMMD8, PIGC, NTAQ1, SCFD2, A2M-AS1, CTDP1-DT, TSC1, FBXO15, SIRT6, CTNNA1-AS1, CHTF8, ITPRID2, ZNF444, CCDC69, RNF130, GORAB-AS1, FER, ENSG00000275294, SUB1, SON, VIL1, FGGY,
ATP6AP1, EIF3J-DT, CDKN3, SGTA, MIPOL1, ATG10, ZNF529-AS1, MTMR9, ENSG00000270024, E2F5, CLDND2, STX8, SLC75A1, NFE2L2, BAG4, NUS1, TLE6, ENSG00000279865, ENSG00000273184, SPATA33, IRF5, PACRGL, LRRC42, ENSG00000262633, SNX22,
RBM19, MIMS1, ENSG00000283590, SLC52A2, GNPTG, CORO1C, PTMA, RGS5, IQCH-AS1, HHEX, LOC124904072, WRAP73, RASSF7, NQO1-DT, URI1, ZBED5-AS1, SMG7, AC005013.1, IFTAP, DHX33, METTL1, CRBN, ENSG00000235494, RBM27, DOCK6,
KIAA1958, AP1S1, LMO7, AC034102.3, WTAP, CYB5B, BANF1, VWA1, IBA57-DT, ARHGAP26, EEF1A1P23, TFPT, PDGFD, STXBP6, PROCA1, AL161772.1, NUP153, AC022613.2, RIT1, UBASH3B, ENSG00000260233, SELENBP1, SNHG7, WSB1, TLN1,
CYC1, SRD5A1, MAP3K3, BRPF3, ENSG00000224086, TMEM35B, NDUFA6-DT, TOGARAM1, MUTYH, DDOST, EEF1A1P45, ENSG00000224897, CCAR2, GANAB, TMEM248, HTD2, TMEM109-DT, MAPK3, FANCL, PCNP, MORN1, ACAT2, SLC39A14, AC073314.1, MPC2,
GPR3, CDC42EP1, CPVL, NFE2L1, RAD9A, CAPN1, BIRC6, TMEM182, CCNB2, ALKBH2, JTB-DT, AHSA2P, KCTD21, TXNDC11, ENSG00000233780, CEP63, LMNA, TMEM86B, REPS1, IPO13, GPT, EPCAM, TAF2, LOC124903931, ZNF319,
ERI2, REXO1, PCLAF, UBE2G2, MIR4716, RPL23, LIPT2-AS1, PHLDB1, ENSG00000261054, RAB33B-AS1, SPRYD7, ENSG00000278953, CCT4, SNORD3J, ZNF19, ENSG00000255966, SCPEP1, DCAF12, MOGAT1, MIR762HG, DDX47, HEATR5A, TIMM8A, SET, AC015802.5,
SPIN2B, MRPS7, TARBP1, EFR3A, NPC2, CROCCP3, CSNK1E, ENSG00000228695, BTF3L4, LCIIAR, MON2, STX16, MIR3939, TSNAXIP1, DCTN6-DT, NAA35, CEP55, ARF6, TRIM56, BZW1, BAIAP2, TERC, SSR1, ENSG00000169084, MRPL51,
GTF3C1, PAF1, TSKU-AS1, H3P41, NEK4, KPNA5, ENSG00000272146, PRELID1, ENSG00000249898, ENO2, MEPCE, ZNF593, ANKAR, GOLGA1, NSMAF, P2RX6, AC084082.1, AZI2, TAF1A, CRY1, OPRM1, ACTN3, RHBDD2, TRAF3IP2-AS1, LOC105369728,
KAZALD1-DT, STK16, CBX3P2, SHANK2, ATP5F1A, SLCO2B1, ENSG00000272086, SCMH1, CAD, MED7, SOAT2, FAM193B, ENSG00000238279, TMPRSS6, TMEM131, EXT2, OGG1, ENSG00000230658, WDR19, AL356310.1, HTR5A, XKR9, AHCYL2, RBM23, NAE1,
PPP6R1, SPPL2B, FUT5, MTSS1, NPM2, KRI1, THPO, MRPL32, MTCH1, ZNF485, C17orf75, METAP1D, AC004156.1, ABCC4, ACP2, APEX2, BMAL2, MARK4, DDX11-AS1, MRPL2, ADCK5, MICU1, AL031665.2, ATF3, MIF4GD-DT,
NFIB, ENSG00000196951, PROSER3, CCDC127, ABHD13, LRP12, NEK2-DT, CORO7, MIR5696, TCF3, ZFTRAF1, ADGRB3, ZNF781, AGA, FIGN, UFM1, CYRIB, SURF1, CAST, UGP2, ZNF248, ZNF821, ZSCAN16-AS1, RIC8A, PPP2R5C,
DCP2, OXSM, SYNM, GFER, RNA5SP282, ENSG00000249673, CDK5R1, PSMD2, TP53INP1, AL355303.1, DNAJC11, SSH3, HSPE1-MOB4, ENSG00000224680, ABCC11, RBM7, GBA1LP, PDCD5, TVP23C, PTDSS1, ENSG00000279827, BBS9, RNA5SP146, NPEPPS, ZNF226,
SUGT1P4-STRA6LP, CAT, ZNF526, POLR2B, LAGE3, CMTM8, BBS2, SCAF11, CNOT10, PKIG, CEP350, TRPM7, KLHDC10, ENSG00000225205, DSP, SLC12A6, SAP30, ACOT1, SHMT1, snoZ196, L3MBTL1, EPHA1, SLC2A4, PDS5B, FOSL2,
NFX1, RASSF8-AS1, LOC105376060, NADK2, ENSG00000245958, H2AC20, LOC100289230, IGHMBP2, HIP1, LRMDA, RAD21-AS1, RNF216P1, XPO6, AL355803.1, TNFRSF12A, CHMP3, TXN, ENSG00000225975, ZNF689, AL592295.4, RANBP2, FRY, VAV2, ENSG00000262660, C1QTNF1-AS1,
PRLHR, DNAJC19, PON2, RN7SKP175, DPH3, GFOD1, POLD3, TEDC1, PEDS1, SMC5, THAP8, DNAAF8, CCDC106, HUNK, ENSG00000176912, ENSG00000254762, TRAPPC8, SH3RF2, IL6ST-DT, RFXAP, IMPDH1, EEF2KMT, TSN, CD247, EXOC3L1,
SERINC4, PPID, CMTR1, USP38, NR5A1, EPM2AIP1, PIGS, CKS1B, DESI1, DNAJC21, SLC1A4, ANKHD1-DT, FAM229B, LINC01140, BPNT2, MSRB1, EPCIP-AS1, TMCC3, LINC01124, ENSG00000225407, LYAR, TM4SF1, FOXN2, DANCR, MCCC2,
TAF15, ZFP36L1, LYPD5, LRRC40, TBC1D32, TGDS, DNAJC5, JTB, PRKAB2, FAM120AOS, ZNF335, CDC45, IFT20, NR2F2, ENSG00000262294, GGA1, ENSG00000253582, ENSG00000272081, SLC25A6, RBBP8, SERF2, FRAT1, TP53I3, ENSG00000205360, ENSG00000282827,
EIF6, PRORP, IKBKB, NUBP2, NOTCH2NLA, TMEM205, MEGF8, B3GLCT, AL020997.2, PSMD7-DT, TTLL13, UHRF2, SNORD2, EDC4, DYM, MTHFD2, THAP1, RSRC2, TMEM216, AK7, RNF14, ENSG00000257489, VPS9D1, HMBOX1, MSANTD3,
AC079336.1, METAP2, ENSG00000255104, AADAT, TTI1, ANLN, CPE, PRPSAP1, C9orf40, BAZ2A, TGFBRAP1, CISD2, ENSG00000250999, ZNF528, RNU1-6P, CKLF-CMTM1, PDE7A, SYTL1, COPS6, GOLGA3, ENSG00000256742, ELP2, AC091965.1, CMC4, RPP38-DT,
MINDY2-DT, WWTR1, MED16, PRKCQ-AS1, ANXA9, LINC01291, ARMCX5, TLCD1, LINC02950, NOMO3, AL354892.2, PDCD2, DNAL1, XPO5, POLR2J, HINT3, COMMD2, ENSG00000261029, NEO1, SNORD104, TMEM43, ENSG00000267699, ERH, CCDC124, CTU1,
KRTCAP2, ENSG00000256514, ANKRD46, WIPI1, POU3F1, C9orf78, RPN1, GATA2, AOC4P, LINC02762, MAN1B1, DENND4B, ISM2, NHLRC1, FAM168A, ENSG00000272663, LRRC8A, NUF2, GINS1, NCOA6, SNORD26, PNISR, ENSG00000130703, NACA, NMRAL1,
SYS1-DBNDD2, ENSG00000228175, DNAJC30, MTG1, LINC01775, ENOX2, ENSG00000220804, IQCB1, COPB1, TMEM242, KHDC4, SRP54, ATP5MF, ENSG00000139323, CHD9, SNX31, CDRT15P3, JADE1, RB1, ENSG00000254699, CCDC159, BMP2K, ANKRD13D, AZIN1, HCP5,
LINC00853, MRPL41, DDX19A, ENSG00000238290, SCAF4, FBXW8, CPSF1, LOC101928844, RYK, AC017083.1, GLA, EFHC1, SCAND1, ENSG00000276538, CERS2, CHST10, TRMT2A, ABHD6, EVA1A, TUFT1, MIER2, RASA2, IL1RAP, CFAP96, ENSG00000249773,
RNASEH1, MIR1915HG, SOCS6, EPB41L4B, ZNF830, POLR2C, ATG3, RPL17, CAMKMT, AC126755.3, MRPS17, GCN1, HES6, FMR1, TIGD1, ENSG00000262304, PCTP, FNIP2, RNF34, PPP2CB, UBE2Q2P1, E2F6, PLCH1, SLC25A13, SMARCAD1,
ERRFI1, PHKA1, ENSG00000270504, LSM2, RANBP3, CFAP206, ZNF205, LPIN3, AURKA, ENSG00000276386, TEX14, FBH1, RPL7L1, LARP1, TXLNA, DTD2, RNF141, ENSG00000249096, ZMYND11, SGSM3, LINC02983, CYP51A1, CISD1, KLHL9, CLN8-AS1,
SLFN5, PSMA5, OSGEPL1-AS1, AC016831.1, SEPSECS, WDR73, NABP2, ENSG00000198106, MICAL1, SLC19A1, PTRH2, RHOG, ALYREF, GRINA, RNF227, MAP3K2, COQ7, SNRPD1, SLMAP, GMNN, SLC60A2, GNAS, CDCA7, ACOT2, ENSG00000276302,
LINC00869, STT3B, ZNF391, DLEU2, ENSG00000257512, ZNF292, NDUFV3, COA5, TSR1, SLC2A11, NFYC, AMN, ICAM1, CASC3, KIAA1143, LYZ, CLTA, TUBA4A, PHRF1, CENPM, C1RL, NDUFA13, CLPX, ENSG00000223473, SKIDA1,
AL390294.1, RTTN, TAF1A-AS1, ENTPD5, PIN1-DT, ENSG00000259522, MORF4L1, TGFB1, B3GALT9, SLC35G2, C8orf33, CBLL1-AS1, ZNF343, USP22, NOMO1, G3BP1, TMEM161B, L2HGDH, SRCAP, TFDP2, RIF1, ENSG00000213297, RPL6, CT75, SMIM26,
UGGT1, ENSG00000270316, CKAP2, ENSG00000279799, ZNF713, CD99L2, IMP4, MTPN, C2orf72, TFAM, LINC02356, ARL6IP1, GRM1, DIP2C, ID2-AS1, UCP2, CAPRIN1, STAG3L3, RPL37A, XIAP, ZNF605, EBAG9, ENSG00000255432, SETDB2, MAD1L1,
BDNF-AS, FBXW11, USP49, SLC39A8, INTS9, EPC1-AS1, CNBD2, SOCS4, TNS2, RAB35-AS1, AHCYL1, THG1L, PRKAA1, HEXIM2, AC139149.1, ITGB5, LINC00667, LOC107984851, DCBLD2, LOC105371062, LRP4-AS1, RCAN1, ZNF318, OLFM1, RN7SL346P,
CALM2, DAGLB, VIRMA, TIMMDC1, BANP, CALM3, NIFK, PPAN, NAA50, RNU6-92P, ZNF138, ILK, FLII, MAP2K2, MAP4K5, SLC33A1, ZNF180, PKP2, LRRC45, MIR4734, MAP2K1, PYGL, ELK4, RRP1, AC115618.1,
TGFA, RBM6, CAPZA1, CEP131, TMEM220, ITFG2, MYO1A, ALG1, CCNB1, NPM1, BMS1, HSP90AA1, ENSG00000272752, TBC1D5, KANSL2, ZNF8-DT, PTPN11, TENT4A, SLC30A9, FOXO4, ENSG00000261575, TUSC2, GTF3C5, CALM1, SYVN1,
CRACD, LBX2-AS1, ACAD10, ITGB1, DCTN4, PCYOX1, NPHP1, PPWD1, ENSG00000263809, ENSG00000273047, KCTD16, PRR5, LCA5L, ZKSCAN4, GNL3, TCF7L2, SLC3A2, CIZ1, ADH4, ENSG00000272192, SNORD59A, PPP1R2, TAOK1, SRPRB, TGIF2,
ELP3, STRIP1, LIMS2, BLCAP, UBR1, SLC9A5, CTU2, COX17, MIR153-1, RAD50, TTYH1, CDC34, ENSG00000254929, GIHCG, AGK, UBR4, RNF166, FBXO34, CAPN7, ZSCAN12, ARID2, TTLL9, ENKUR, LARP1B, ATP6V0A1,
GFOD2, PLOD2, AC093620.1, CDC25C, ANAPC11, PTPN1, CRYZL2P, FRG1CP, CGREF1, UTP18, MED20, ENSG00000229167, CPOX, SSUH2, ZBTB10, OSGIN1, SLC4A11, ZNF697, TUBB2B, POFUT2, DGKG, STIL, MVP, OSER1-DT, ING1,
AVL9, MTAP, GNL1, DMGDH, GVQW3, NT5C3A, ENSG00000250299, RND1, OGA, CBX1, AC025271.3, FOSB, GDI2, FMC1, IER3IP1, DDX11L10, PEG3, GLI4, CEP135, SMPD4, OAT, HEATR4, RMDN1, MX1, PTPN23-DT,
CDCA4, HROB, LINC01635, HOXA5, NPTN, VPS28, TMED6, ADGRE3, YAE1, ZNF461, TTL, RANGAP1, ATP6V1G2, RPS27A, ERC1, FAM151B, SART1, AL353801.3, RNU2-2, TRAIP, PORCN, TMEM120A, EMC7, UBE2V1, MIR145,
GLRX, KIFBP, ENSG00000273084, CLASP2, MCFD2, GPR160, UBAC2, CYP2W1, PPIF, RPS4X, EPS15, RCN2, MX2, CCT2, HNRNPF, ENO1-AS1, RPS9, TBC1D2, LAP3, CLK2, WDR7, WDR91, TTC23L, MAD2L1, MTERF1,
AL355870.1, GPAA1, PPIB, FASN, TFE3, DYNLRB1, EXOC2, PARGP1, UBC, LRP2, PCNT, SLC12A5-AS1, KBTBD2, IL5, RAP1GDS1, ENSG00000256566, LDAH, ETV4, TSPAN1, ENSG00000246250, ZNF350, ZNF503-AS2, ARL6IP4, PRMT5-DT, AL731577.2,
TMCO1, MOK, AC080013.5, SMARCAL1, ZNF687-AS1, PXN-AS1, SNORD25, DDA1, C4BPA, PFN2, NUCB2, CBLN3, RPL3, MAZ, ENSG00000267416, DNM1, ENSG00000253395, AL359397.1, FN3KRP, AL583722.1, GLYCTK, PNKD, TNIP1, ENSG00000258677, CD274,
PLIN3, HOMER2, ENSG00000178882, TRIM32, MAPKAPK5-AS1, DTX3L, USP46, COX7C, AL662844.4, GIPC2, ASPSCR1, DYNLL1, RPS29, USB1, ZNF600, SAA4, SLC12A1, EOLA1, MBD6, BCAT1, DHCR7, PHB2, NTMT1, ZFP64, MRRF,
ENSG00000226580, ZNF425, NEU1, RTF2, RCC1L, TBX3, WDR70, EPS8L3, ENSG00000230641, AC114401.1, ENSG00000274934, FLYWCH2, LSM11, AC073957.1, TRIM27, SAXO6, RUMY2, LYNX1, IFT74-AS1, EXOSC1, STIM2, PFAS, HIBCH, DOCK1, LYRM7,
RPUSD4, COQ7-DT, SMG1P1, KCTD18, SSH1, AL691482.3, PSMC1, ENSG00000258325, C2orf92, MAML1, SLC4A2, DPP9, PIK3CB, ASB6, TMEM263, CCNL2, PRKRA, SYNJ2, STARD3NL, WEE1, KDSR, H3-3B, SOCS7, HSD17B10, FBXL5,
ENSG00000224988, NCAM2, TMEM175, RP9, AC020910.5, ID3, ZNRF2, TTF1, ENSG00000260219, CAMLG, LRP1, TUBD1, MIR17HG, CHDH, SOWAHD, ENSG00000223745, FUBP3, RAD18, IDH2, MVK, TNFSF4, ENSG00000237494, BSG, MIEF2, AC073046.1,
ECD, ACTR6, CTNNB1, IL6R, AF129408.1, NUP188, PALM3, ZFAND6, TM7SF3, ATP5IF1, PSMD14, DYRK4, LYRM2, GNB2, FKTN, AGT, RSPRY1, SQSTM1, SPPL3, GPR35, SF1, WDR89, SDCBP, MRPL57, SGMS1,
TK1, BCAT2, AC137630.3, RPL34, WIPI2, PEAK1, DCXR-DT, RNU1-1, ENSG00000261832, GPRC5B, ANGPTL1, PPP4C, PPP3R1, ZFP36, PXT1, ASCC3, ENSG00000277108, UBE4A, DAP-DT, TAMALIN, FLT3LG, NMD3, WDR20, CA5A, PCMT1,
LGALS3BP, CENPL, ENSG00000223546, ENSG00000272145, SUGT1P1, CHPF, ZNF84-DT, SERPINA1, DAXX, SRRM3, METTL6, ENSG00000258941, ZNF282, NEAT1, TWF2, HOOK3, ANKRA2, YME1L1, CTNNA1, RPRD1A, NDUFC1, TAF8, FOXA3, C1RL-AS1, ENPP3,
MPP1, CLU, FLJ38576, PPP4R3B-DT, ALDH18A1, UBA3, FANCG, EXOSC5, ENSG00000228288, TEX261, POLR1B, SARS2, ASPDH, LOC124900372, ITGA7, ZNF490, ENSG00000205534, NUP160, RMND5A, MIR3142HG, UXS1, FAM219A, TPH2, SLC67A1, PHYHD1,
INO80E, TRAPPC6B, SF3B1, DORIP1, SNHG4, WHSC1L2P, NDC1, KHSRP, AC145285.3, ZNF213-AS1, PXDC1, ERI3, GATAD1, DRG2, SDCBP2-AS1, ENSG00000268858, AC022146.2, ATAD2B, EXD3, RN7SL132P, GDE1, LONP1, TMEM98, CLIP1, POLDIP2,
SIRT1, MKLN1, EZR, NDUFAF3, SUN3, SREBF2, MAN2C1, CCSAP, SLC25A29, CNIH4, PSMC3, IFT81, MIR548H2, AC126696.1, MAFK, SCAI, TTI2, LSS, SETDB1, ATAD2, ZNF644, MIR4754, SDSL, SF3B5, CSNK2A1,
ADSS1, NAT14, CASP3, PDAP1, ZNF784, AC105137.2, TMEM135, ZNF28, IL11RA, PSMG4, ZBTB41, PRPF6, B4GALT2, DYNLT2B, RPS15A, CKLF, RNF213-AS1, GTF2E2, GAREM1, PIK3C3, HNMT, ADPRS, DPY19L4, ENO1, STK25,
ZBTB9, SH3BP4, CPEB4, AP001062.2, NFAT5, APOBEC3D, ARFIP1, ENSG00000227540, GAS5, ENSG00000263627, GCC2-AS1, SELENOP, THAP2, DNAJC14, SNORD12C, PRH1, PDE11A, IBA57, ENSG00000197099, SLC71A1, CDHR3, C6orf120, RETREG2, MRPL30, ENSG00000260093,
ZKSCAN2, CSNK2B, LIPT1, SLC24A1, ZNF181, HSPH1, ROCK2, WDHD1, SCARNA2, MIR3178, EHMT1, SSR2, VAPA, HEMK1, HBS1L, CAND1, TTC7A, PPAN-P2RY11, DYRK1A, AC009133.4, MCOLN1, ENSG00000275161, CRB3, AC010333.3, CDK2,
FBXO16, ENSG00000253257, WDR24, GFM2, MXD1, ENSG00000254363, UCKL1, CCDC71, DENND5A, CEP83-DT, RN7SL3, CDK1, SPRYD4, HMGA2, LINC02453, LINC00467, SLC49A4, KDM5B, TMEM209, SARS1, QPCTL, POLQ, OCEL1, VPS51, PIAS1,
RFC2, MAPK12, BACE1, PARP11, AHSA1, D2HGDH, EMC1, SRSF9, ODR4, CKS2, RBM15, SFT2D2, LOC100128362, CYREN, HSD17B7P2, NIFK-AS1, ENSG00000272933, BTN2A3P, TBC1D10B, ZBTB24, LSAMP, ENSG00000234509, ENSG00000277583, SPATA2L, CNIH3,
OCIAD1, FSD1, ATG12, SP5, UTS2B, LACTB2, SEPTIN9, SRFBP1, MAGI2-AS3, SNORD101, EOGT, ADH5, ENSG00000273432, IL6ST, CP, NKTR, IFT80, AP001412.1, CTSC, NSD3, WASHC3, C18orf54, ADNP-AS1, RAD54B, CS,
TMPOP2, YRDC, COX8A, ENSG00000260735, RN7SKP130, HAUS4, ZNF41, PPCS, AC004803.1, RBM15B, GGA2, MED19, ZNF256, SPART, METTL23, BRI3, MTREX, PRPF8, RNU6-9, ZMAT5, ENSG00000268744, ENSG00000213204, JAK2, ABCC3, OSBPL7,
ENSG00000261147, LEPR, OARD1, UBAP2L, ENSG00000184220, CASTOR3P, ELOVL2-AS1, SNRPB2, ALDH1B1, AC012615.1, THOC6, PJA2, STAT1, GET1, ARL5B, MIR6771, ENSG00000205794, RNF7, CFLAR, KMT2C, DNAAF1, ENSG00000233766, RAB2B, DLG1, MAB21L3,
NFKBID, USP33, ISY1, TTC33, EIF4ENIF1, PRPF19, CDK11B, JMJD7, HNF4A-AS1, ENSG00000264668, CD68, GPN3, UBQLN1-AS1, NKIRAS2, VARS2, IQANK1, SRRM1, ICMT-DT, UBA6, LNP1, MRAS, AC009093.4, ADGRG6, SLC43A1, RABAC1,
JPX, YPEL5, SF3A1, AC100793.2, ARID4B, CTDP1, ENSG00000259900, MIR1289-1, MT1X, RABGEF1, TMEM268, SP140L, TOP2B, SNHG29, ZBTB40, ENSG00000280233, ITFG2-AS1, ENSG00000255568, MDC1, ZBED8L, NUTM2B-AS1, CHFR, SLC23A2, EFCAB11, ZNF766,
DIS3L2, ENSG00000271888, VGLL4, KRT10, EMG1, NOAZFP, ITGAE, PDCD6, MED4, HILPDA, DNAJC3, ENSG00000265818, MRNIP, PRKAA2, SLC25A5, ST3GAL3, OXA1L, SNRPD2, AC010907.2, PCIF1, NUDCD1, RAC1, SNAI3-AS1, URB1, ENSG00000221990,
RIOX2, TRIM14, GMDS, ENSG00000279692, AL034349.1, C2, RGP1, H2AC14, H3C6, MEIS2, SNORD51, ENSG00000203321, PPAT, ANKRD65, RPS20, TMEM51, MRFAP1L2, CISH, ENSG00000283515, ZNF77, IKBKB-DT, MUC6, IDH1, TSPAN6, TMEM161A,
LOC105371240, MICAL3, GMPR2, AC008592.2, CCT6P3, PAK2, NGEF, MRPL38, TANK, DGKE, PTPRD-DT, AL161785.3, ATF6, RBKS, GOLIM4, RALGAPB, VPS37C, RNU1-47P, CTSB, MATK, ENSG00000259363, NRM, LAMTOR5, CHCT1, TES,
AMBP, EIF4E, P4HA2, TNIP2, AL158211.3, RLIM, SCAP, TOR2A, TBC1D1, GINS2, LPGAT1, ENSG00000259349, SMG1, ENY2, TRAPPC14, ENSG00000229582, AP2M1, NR3C1, SPAG7, LINC01703, ENSG00000269476, FKBP14, ENSG00000224311, MPND, ENSG00000276089,
BAZ2B, NDUFS2, KDM2B, JMJD4, IGSF8, CENPT, REXO2, RPL11, LINC03064, ZNF747, TMEM198, ZW10, WAC, EPB41, TM2D2, CAMK2N1, TRMT13, RWDD1, COMMD5, LINC00494, AC092944.1, ZNF276, SLC35A1, VASP, SNORD118,
PKMYT1, PUS1, CUEDC1, TRIM25, ZBTB1, USP36, RAB29, CHTOP, TNS3, ENSG00000256632, GGA3, GEMIN4, BTBD19, PKN2, ENSG00000280032, E2F1, SPATA2, DSN1, HDHD2, LRP3, KIFC1, SRGAP2, RPL38, CFAP57, PTPRD,
GOLT1B, NUP43, ABHD14B, LIPA, COA1, ENSG00000273270, GCNT3, RMP64, HES2, C2orf76, XBP1, SNX16, KLHL22, RALGDS, MRPS18C, RANBP3-DT, TENT2, BLOC1S1, UBXN6, ACTN1-DT, SNX30, MIR3189, INTS11, RPL36A-HNRNPH2, NEDD4L,
ATP5MJ, MIB2, RAB11A, AC006157.1, MTLN, ENSG00000259353, UBE3A, HOXC9, ENSG00000258704, ORM2, TIAL1, PPP4R2, TMEM147, FBXL20, ZNF396, CYB561D2, ITGA9-AS1, ACYP2, CD63, ZNF860, MIDEAS-AS1, SLC25A10, NOCT, PRPF3, ENSG00000215154,
RNF41, RBM12, GAL3ST1, UBE2E3, FERMT2, ANKRD36B, LINC02275, GRM2, MEX3C, ABCE1, BTF3, IFT38, TMEM59, ACSS2, EIF2B3, AP3B1, IFNAR1, CARD8, ANKRD17-DT, NGDN, SMIM7, AC015795.1, ACP6, RALBP1, ABCB4,
AC099508.1, S100A10, SCAND3, RNF26, CYP8B1, PSPH, DGCR6L, SMDT1, AMER1, Z82244.2, DNA2, FAF1, KIF2A, ITGAV, ENSG00000279879, ZNF669, TMEM42, ABCG8, SNORD54, SMS, HJURP, GAS2, ENSG00000258957, AC005229.4, DHRS4,
NOXO1, TNFSF13, RPS6KA1, AC011005.4, TFEB, ATL1, CBX2, ARMC8, LINC02482, TAF4B, RHBDF1, DNAJA2-DT, BCAR1, ANG, PHF3, VGF, WWC2-AS2, MET, ZNF540, LRRC59, HLA-C, SSR3, ENSG00000273734, KCNB1, MRGBP,
SLC66A3, FAABTP, MAFTRR, FN1, TTC21B, PHF19, TNK2, ZNF510, AC133919.2, AL161668.4, RPP40, DET1, PHF14, AKT2, CTNNBIP1, CCNK, ENSG00000234678, ENSG00000261886, FAM47E, SLC36A4, ATF1, MNAT1, SLC61A1, ENSG00000261884, RNA5SP21,
HACE1, HERC5, MRPL28, MTTP, CYP51A1-AS1, KIF23, RBPJ, MSH6, AC073842.1, PSCA, VDAC1, LNC-LBCS, HBP1, NUCLEOLIN, ADD3, LINC03048, DPM2, GLCCI1, MTIF2, DNAI1, RAB3D, CCDC92B, AC026202.3, PDE2A-AS1, GMFB,
UQCC2, DERL1, LOC102724594, Z99774.1, VPS36, EED, COG8, AAAS, CZIB-DT, UNC50, PRMT5, UBR5, MRPS31, ENSG00000227671, PHYKPL, LINC00957, LCMT1, ENSG00000256100, HINFP, GOSR2, MIA3, THADA, NOSIP, SENP3, PSME3IP1,
USP45, AMOTL2, DEAF1, MGST2, TOLLIP-DT, SNHG20, MYO1B-AS1, CEBPZ, ENSG00000280277, HUS1, MARCHF8, STK35, NR4A1, AC091271.1, MR1, ACTR8, TTLL1, SVBP, MTF1, AL080276.2, NCAPG, RPRD2, MICB, TLCD3B, CDC40,
OGFR, RPS10, LINC01011, MAST3, WWP2, AC007950.2, VSIG10, SUZ12, ZNF394, NDUFS5, SLIRP-OT1, BOLA1, SH2B1, MAPKAPK3, PCBP1-AS1, PPIG, SAT1, MIR1302-3, CORO2A, POU4F1, UNC79, FUOM, FOXJ3, GSR, ENO3,
ZNF561-AS1, DDIT4, KBTBD3, ETV5, CEP57, BFAR, HAVCR2, AL451085.1, ZNF787, ZNF84, LRWD1, DPY30, ZNF283, CCDC40, SORBS3, ECE2, POLA1, NCKIPSD, MRPS14, KAT6B, TMEM64, RGMB, ZBTB14, ENSG00000274259, FAM20B,
DUS4L, DENR, WDR11-DT, HEBP2, CNEP1R1, SCN8A, C17orf100, KLHL17, RIOK2, IMMT, CFAP43, RPL23AP82, URB2, MIS18BP1, ENSG00000165121, ARGLU1, PRR12, OTX1, CREB3, AHR, NUDCD2, LRIG1, TOP3B, MMS22L, C4orf36,
C1orf52, MEMO1P4, ERCC1, DROSHA, ENSG00000275559, HECTD3, C10orf88B, SMC4, ELOVL3, TSSK3, ATR, TANGO6, PSD, TCP1, ZNF844, DMTF1-AS1, AP001363.2, HACD3, ARHGAP29-AS1, AC114956.1, COX19, ZNF563, SCAPER, GAB2, TARBP2,
ARFIP2, PINX1, PER2, ATP1A1, AL442128.2, ZNF333, ENSG00000273155, BCL2L2-PABPN1, ENSG00000259171, METTL26, SERGEF, PCAT7, USP13, TBCD, FKBP5, MXRA8, ZNF672, AC026803.2, RNVU1-3, SULT1C2, MRPL20, WASHC2A, ABRAXAS2, RHOT1, ENSG00000271200,
PPA1, ATP6AP1-DT, TTC9C, TRNP1, INO80C, FGFR4, SYDE1, INTS8, CDKAL1, CCND1, BLOC1S4, SUPT7L, ENSG00000258633, LRRC1, FBXO25, CHCHD3, NIPA2, SENP1, PIP5K1B, ENSG00000272931, ENSG00000231304, TKFC, TOP1, NUP37, ANKS3,
SLC2A4RG, SERPINB6, SLC25A15, PDHB, SYT7, ABCA15P, HARBI1, ENSG00000203804, PARL, TRIOBP, SLC12A9, USP3, IRF2BPL, ENSG00000272524, ENSG00000267140, AC108488.1, WDR27, SH3TC1, SLC68A1, LONP2, AL109976.1, FAM187A, DNAJC2, CCDC107, SNRPE,
TONSL, NICN1, KRT10-AS1, ROM1, USP32, TMEM97, FSTL3, RNPEP, APBA3, SP7, ENSG00000277072, PRDM2, PEX13, LINC03235, SPINK9, DUSP7, TAF5, USP48, SLC35F5, ZBED5, IER2, CDK5RAP1, SYS1, NET1, INSR,
ARHGAP5, PI4KAP1, PPP1R10, ENSG00000251450, SCAMP4, ENSG00000274605, DKKL1, UBL7-DT, ALDOC, RFC5, GABARAPL2, VPS37A, PPP6R2, LOC124901355, ASAH2B, NOP53, ELMO2, PPARGC1A, PLEKHJ1, HIC2, MEAK7, LRRD1, ENSG00000254635, AL049796.1, CHST7,
TULP4, C19orf25, TMEM256, LAD1, ZSCAN5A, ISG15, FHIP1B, SPAG4, GLT8D2, C22orf46P, AC018926.2, UBE2D2, GPN2, MTCH2, ZNF721, MAPK6, ACTR10, MPHOSPH10, ENSG00000270607, AEBP2, HSPA1L, AMDHD1, ENSG00000257135, ARHGEF39, ERCC6L2-AS1,
ENSG00000166848, RPL34-DT, WASHC2C, USP25, GUF1, XRRA1, GON7, SLC38A2, TYRO3, ZNF112, SRGAP2C, MLST8, SNORA50C, GTPBP8, BRD8, LINC02614, DIS3L-AS1, ENSG00000279742, RGS20, AC090826.2, APTR, AXIN2, OSGEP, FOXJ2, RESF1,
FZD1, RPL4P6, EXTL2, ZBTB49, ZNF746, BTRC, COQ8A, AK2, SLC60A1, FZD9, AC068580.1, AVIL, MRPL40, RMI2, BMERB1, UEVLD, CCNDBP1, AC084871.1, GEMIN8, PRPF40A, CPB2, PNPLA7, OAF, GNA12, CIAPIN1,
PTBP1, FAM185A, AC243585.2, ENSG00000235280, ENSG00000255517, ATP11C, ENSG00000150526, FAM227B, ZNF674-AS1, BTN2A2, ATG13, PRKCQ, AP3S2, LNCATV, GNPDA1, DNAAF11, NR0B2, CDK4, ZMYM2, ENSG00000281126, ERBB2, LINC02777, TST, MAP2K7, HNRNPH3,
TYW1B, FTL, CPAP, CEPT1, STT3A, WASF1, NLRC5, NR4A2, B3GALT6, ZCCHC14, MED6, LARP4, DMXL1, RBMX, CSNK2A2, AC008686.1, AP5Z1, NDUFA10, FAM227A, C6orf62, ENSG00000256591, RASSF3, H2AC8, DEPDC7, LRIG2-DT,
ISCA2, ENSG00000212127, ENSG00000257155, METRN, LAMTOR5-AS1, CCDC150, SH3BGRL2, AL133346.1, KLB, ZNF436-AS1, TRIB3, RNVU1-19, STIP1, SLC71A2, B4GALT1-AS1, TCF12, MOGAT3, ARHGDIA, SNF8, RBL1, CGNL1, GLB1, EIF4G3, ZNF576, CUL7,
AP1M1, UHRF1, LAPTM4A, ENSG00000256073, CUL9, TXNDC5, ENSG00000215878, ENSG00000276991, GRK6, LINC03100, SKA3, ENSG00000259685, PDCD7, ENSG00000226386, TBC1D8, GSPT1, FOXRED1, STARD6, CDKL3, LTBP3, ENSG00000225506, NQO2-AS1, ENSG00000247844, ELOF1, ENSG00000100101,
GMPS, AKAP1, CNPY4, SCLY, ZBTB4, MIR3613, AC136618.1, AJ009632.2, BRAF, COQ4, RALGAPA1P1, AC006449.6, MBTPS2, NOA1, PABPN1, MCM10, VHL, EIF4A2, MRPL47, C11orf91, AC009407.1, ZNF397, ENSG00000260669, DTWD1, ENSG00000272556,
ENSG00000262587, TMEM50A, DDX19A-DT, FBXO5, PALS1, LOC124906712, ANGEL1, REPIN1, PSTK, KAZALD1, C5orf22, ACCS, ENSG00000279859, RNF103-CHMP3, TMEM126A, QNG1, CTSD, AC016876.3, DDX27, AL117335.1, LOC105372295, GNA13, SDHA, POLR1E

Factor: DMAP1 (DNA methyltransferase 1 associated protein 1)
